Disease: Macrocephaly-intellectual disability-left ventricular non compaction syndrome
Species: Homo sapiens
Database: Orphanet rare diseases and associated genes
Description: Macrocephaly-intellectual disability-left ventricular non compaction syndrome is a rare, genetic, syndromic intellectual disability characterized by motor and cognitive developmental delay with language impairment, macrocephaly, hypotonia, dysmorphic facial features (including long face, slanting palpebral fissures and prominent, flattened nose) and left ventricular noncompaction cardiomyopathy. Patients also present skeletal abnormalities (e.g. scoliosis, finger clinodactyly, pes planus), slender build and shy behavior. Strabismus and various neurological signs (including ataxia, tremor and hyperreflexia) may be associated, as well as epilepsy, autism and MRI findings showing a small cerebellum and abnormalities of the corpus callosum. A phenotypic variant with no cardiac involvement has been reported.
Identifier: ORPHA:466791
Parent terms: is a Multiple congenital anomalies/dysmorphic syndrome-intellectual disability; is a Genetic multiple congenital anomalies/dysmorphic syndrome-intellectual disability

Associated genes (1):
- NONO (non-POU domain containing octamer binding): disease-causing germline mutation(s) (loss of function), PMID:26571461
